Organism: Homo sapiens
Source: CellMarker 2.0
Tissue: Meniscus
Condition: normal

Marker genes (2):
- CD93 (CD93 molecule): experiment (PMID 31871141)
- CDH5 (cadherin 5): experiment (PMID 31871141)

Cell type: Endothelial cell, Meniscus
Cell Ontology: CL:0000115
Papers: Single-cell RNA-seq analysis identifies meniscus progenitors and reveals the progression of meniscus degeneration. Annals of the rheumatic diseases 2019 (PMID 31871141)
